2-methoxy-13-methyl-6,7,8,9,11,12,14,15,16,17-decahydrocyclopenta[a]phenanthrene-3,17-diol CTD 00001063
Homo sapiens, Enrichr library DSigDB

Set type: genes related to a drug: targets, kinase assay hits, perturbation signatures and literature links
Resource: http://tanlab.ucdenver.edu/DSigDB/DSigDBv1.0/

Genes (29):
HSD17B2, GMNN, TUBB4A, SULT1A1, UGT1A10, NFE2L2, COMT, PRDX4, XIAP, SOD2, CCNB1, CTNNB1, GLP1R, GFER, CYP1A1, CYP1A2, GLS, UGT1A7, JAK2, UGT1A3, UGT1A9, TJP1, APP, STK33, TDP1,
UGT1A1, EHMT2, BCL2, UGT1A8
